microRNA: mmu-miR-7055-5p
Species: Mus musculus
Database: DIANA-TarBase v9

Targets supported by HITS-CLIP (7):
Gm49378, Krt14, Mepce, Rac2, Rps5, Tm9sf1, Zfp292
